Organism: Homo sapiens
Source: Probes & Drugs

Targets (5):
- PDPK1 (3-phosphoinositide dependent protein kinase 1): biochemical pActivity 8.1; cellular pActivity 6.42
- ROCK1 (Rho associated coiled-coil containing protein kinase 1): inhibitor; biochemical pActivity 5.7
- AURKA (aurora kinase A): biochemical pActivity 5.3
- AURKB (aurora kinase B): biochemical pActivity 6.0
- ROCK2 (Rho associated coiled-coil containing protein kinase 2): inhibitor; biochemical pActivity 5.84

Compound: GSK2291363A
